HMGCLL1 (Homo sapiens): relations recorded in curated interaction databases

HMGCLL1 interacts with ADAMTS4 (BioGRID) [PMID 33961781]; APOA1 (BioGRID) [PMID 33961781]; C3 (BioGRID) [PMID 33961781]; COL6A1 (BioGRID) [PMID 31536960]; CYP51A1 (BioGRID) [PMID 31536960]; FGG (BioGRID) [PMID 33961781]; FTH1 (BioGRID) [PMID 31536960]; HADHA (BioGRID) [PMID 31536960]; HBA1 (BioGRID) [PMID 33961781]; HBA2 (BioGRID) [PMID 33961781]; HBB (BioGRID) [PMID 33961781]; HMGCL (BioGRID) [PMID 28514442, 33961781]; HPX (BioGRID) [PMID 33961781]; HSPA4 (BioGRID) [PMID 31536960]; LSP1 (BioGRID) [PMID 33961781]; NME2 (BioGRID) [PMID 33961781]; PRDX3 (BioGRID) [PMID 31536960]; TF (BioGRID) [PMID 33961781]; VPS13C (IntAct/BioGRID) [PMID 28514442, 33961781].